Organism: Danio rerio
Source: Gene Ontology annotations
Aspect: molecular function
Evidence codes: IBA biological aspect of ancestor; IEA electronic annotation

Genes annotated directly (1):
- pnkd (PNKD metallo-beta-lactamase domain containing): enables, IBA

Genes annotated directly: enables, IEA (14):
- acot11a (acyl-CoA thioesterase 11a)
- acot11b (acyl-CoA thioesterase 11b)
- acot12 (acyl-CoA thioesterase 12)
- acot16 (acyl-CoA thioesterase 16)
- acot17 (acyl-CoA thioesterase 17)
- acot18 (acyl-CoA thioesterase 18)
- acot20 (acyl-CoA thioesterase 20)
- acot21 (acyl-CoA thioesterase 21)
- acot22 (acyl-CoA thioesterase 22)
- acot23 (acyl-CoA thioesterase 23)
- acot7 (acyl-CoA thioesterase 7)
- ppt2a.1 (palmitoyl-protein thioesterase 2a, tandem duplicate 1)
- ppt2a.3 (palmitoyl-protein thioesterase 2a, tandem duplicate 3)
- ppt2b (palmitoyl-protein thioesterase 2b)

Further genes annotated to more specific terms (19):
- olah
- si:ch73-71c20.5 (si:ch73-71c20.5)
- acot9.2 (acyl-CoA thioesterase 9, tandem duplicate 2)
- fasn (fatty acid synthase)
- abhd17c (abhydrolase domain containing 17C, depalmitoylase)
- abhd10a (abhydrolase domain containing 10, depalmitoylase a)
- acot9.1 (acyl-CoA thioesterase 9, tandem duplicate 1)
- lyplal1 (lysophospholipase like 1)
- abhd10b (abhydrolase domain containing 10, depalmitoylase b)
- desi2 (desumoylating isopeptidase 2)
- acot13 (acyl-CoA thioesterase 13)
- hibch
- desi1b (desumoylating isopeptidase 1b)
- abhd13 (abhydrolase domain containing 13)
- abhd17aa (abhydrolase domain containing 17A, depalmitoylase a)
- abhd17ab (abhydrolase domain containing 17A, depalmitoylase b)
- hagh
- abcd1 (ATP binding cassette subfamily D member 1)
- cln5 (CLN5 lysosomal BMP synthase)

GO term: thiolester hydrolase activity
Catalysis of the reaction: RCO-SR' + H2O = RCOOH + HSR'. This reaction is the hydrolysis of a thiolester bond, an ester formed from a carboxylic acid and a thiol (i.e., RCO-SR'), such as that found in acetyl-coenzyme A.
Identifier: GO:0016790
Synonyms: thiolesterase activity
Parent terms: is a hydrolase activity, acting on ester bonds
Child terms with annotated genes: hydroxyacylglutathione hydrolase activity (3); palmitoyl-(protein) hydrolase activity (10); acyl-CoA hydrolase activity (14); fatty acyl-[ACP] hydrolase activity (2)
